Organism: Rattus norvegicus
Source: Alliance of Genome Resources disease annotations
Evidence codes: IEA electronic annotation

Associated genes (1):
- Pstpip1 (proline-serine-threonine phosphatase-interacting protein 1): implicated via orthology, IEA based on PSTPIP1 (Hsa)

Disease: PAPA syndrome
A syndrome that is characterized by pyoderma gangrenosum, pyogenic arthritis, acne and suppurative hidradenitis and heterozygous mutation in the PSTPIP1 gene on chromosome 15q24.
Identifier: DOID:0080519
Synonyms: familial recurrent arthritis; FRA; PAPAS; PYOGENIC ARTHRITIS-PYODERMA GANGRENOSUM-ACNE SYNDROME; pyogenic arthritis, pyoderma gangrenosum, and acne; pyogenic arthritis, pyoderma gangrenosum, and severe cystic acne
Parent terms: is a autosomal dominant disease; is a syndrome; is a acne; is a septic arthritis; is a pyoderma gangrenosum
